Compound: Apilimod
Species: Homo sapiens
Database: Probes & Drugs

Targets (8):
- CAMK1D (calcium/calmodulin dependent protein kinase ID): biochemical pActivity 6.1
- FER (FER tyrosine kinase): biochemical pActivity 5.9
- FES (FES proto-oncogene, tyrosine kinase): biochemical pActivity 5.8
- FRK (fyn related Src family tyrosine kinase): biochemical pActivity 5.8
- IRAK4 (interleukin 1 receptor associated kinase 4): biochemical pActivity 5.4
- PIKFYVE (phosphoinositide kinase, FYVE-type zinc finger containing): biochemical pActivity 8.52
- SYK (spleen associated tyrosine kinase): biochemical pActivity 5.8
- TYK2 (tyrosine kinase 2): biochemical pActivity 5.9
